proximal medullary amacrine neuron Pm1
Drosophila melanogaster, FlyBase phenotype annotations (phenotypic class, or the anatomical structure affected)

Proximal medullary wide-field amacrine neuron that branches as it enters the proximal side of the medulla and forms broad terminal arbors, with mixed pre- and post-synaptic terminals, mainly in medulla layer M9 (Fischbach and Dittrich, 1989; Morante and Desplan, 2008).

Identifier: FBbt:00003833
Synonyms: Pm1
Parent terms: is a adult optic lobe neuron; is a proximal medullary amacrine neuron; is a Notch OFF hemilineage secondary neuron; is a optic lobe wide-field columnar neuron

Genes whose perturbation gives this phenotype (1):
- disco (disconnected): disco<1> (absent, larval stage) PMID:36135799
